Gene set: MP_ABNORMAL_P_WAVE
Species: Mus musculus
Database: MSigDB 2026.2.Mm, Mammalian Phenotype Ontology
Description: any anomaly in the P wave which represents atrial depolarization and corresponds to electrical impulses rather than mechanical atria contractions; irregular or absent P waves may indicate arrhythmia and the shape of the P waves may indicate atrial problems
Exact source: MP:0004070

Members (24):
- Akap10 (A kinase anchor protein 10)
- Des (desmin)
- Dmd (dystrophin, muscular dystrophy)
- Dsg2 (desmoglein 2)
- Fam13b (family with sequence similarity 13, member B)
- Gja1 (gap junction protein, alpha 1)
- Gja5 (gap junction protein, alpha 5)
- Gsk3b (glycogen synthase kinase 3 beta)
- Gt(ROSA)26Sor (gene trap ROSA 26, Philippe Soriano)
- Hnrnpa1 (heterogeneous nuclear ribonucleoprotein A1)
- Hopx (HOP homeobox)
- Idua (iduronidase, alpha-L)
- Ighmbp2 (immunoglobulin mu DNA binding protein 2)
- Kcnq1 (potassium voltage-gated channel, subfamily Q, member 1)
- Lmna (lamin A)
- Mir1a-1 (microRNA 1a-1)
- Mir208a (microRNA 208a)
- Nup155 (nucleoporin 155)
- Rbm20 (RNA binding motif protein 20)
- Scn5a (sodium channel, voltage-gated, type V, alpha)
- Slc2a8 (solute carrier family 2, (facilitated glucose transporter), member 8)
- Tbx3 (T-box 3)
- Tbx5 (T-box 5)
- Xirp1 (xin actin-binding repeat containing 1)
